microRNA: gga-miR-199b
Species: Gallus gallus
Database: miRDB v6.0
Method: targets predicted by MirTarget, scored from 50 to 100; a score above 80 is most likely real

Predicted targets, score 80 to 90 (23):
AVL9, CNDP2, CPAMD8, DOT1L, DYNC1LI2, EEA1, EML4, FAM107B, GGH, GOLGA4, ITGB8, KTN1, LOC421690, LOC693265, NAP1L1, NDFIP2, RPS6KA2, SCHIP1, SLC25A16, SPAST, SSBP2, STAP1, TPGS2

Predicted targets, score 90 to 100 (13):
- ITGA6 (integrin subunit alpha 6)
- KLF10 (Kruppel-like factor 10)
- NDNF (neuron-derived neurotrophic factor)
- NEXN (nexilin F-actin binding protein)
- NRP1 (neuropilin 1)
- PHACTR1 (phosphatase and actin regulator 1)
- PHACTR3 (phosphatase and actin regulator 3)
- RBBP7 (RB binding protein 7, chromatin remodeling factor)
- RBMXL1 (RBMX like 1)
- RNF141 (ring finger protein 141)
- SMURF2 (SMAD specific E3 ubiquitin protein ligase 2)
- STK4 (serine/threonine kinase 4)
- TICAM1 (toll like receptor adaptor molecule 1)

Transcript models since retired from RefSeq, score 80 or more (23):
- XM_015283498
- XM_015276371
- XM_015275824
- XM_015275829
- XM_015291931
- XM_004949174
- XM_015275822
- XM_004943520
- XM_015290338
- XM_015291930
- XM_015290375
- XM_015290295
- XM_015275830
- XM_424842
- XM_420402
- XM_015275826
- XM_015275827
- XM_015288082
- XM_015276370
- XM_004941226
- XM_015275821
- XM_004947076
- XM_015300025
